microRNA set: NONHSAG025638
Species: Homo sapiens
Database: miEAA, NPInter mature

microRNAs (1):
- hsa-miR-1251-5p
